Organism: Homo sapiens
Source: Harmonizome dataset GeneSigDB Published Gene Signatures
Set type: PubMedID
Association: gene-PubMedID associations by PubMedID of publication reporting gene signature
Measurement: association by data aggregation

Genes (90):
AASS ARF4 ARFIP2 ARHGAP5 ARL3 ARL4A AVPI1 BAIAP2 CAT CD81 CDC42 CFAP100 CSPG4 CTNNAL1 CTSB CYBA DAB1 DIRAS1 DUSP16 EGF ERAL1 FOS GNA12 GPX2 GPX3
GPX4 GRB2 HACD3 HRAS IDH1 IFT27 IGHM IQGAP1 IQGAP2 JAK1 JUN MAP2K3 MAP3K1 MAPK3 MAPK8IP3 MUC20 NOTCH2 NOXO1 NQO1 PLAAT1 PLCE1 PRDX1 PRDX2 PRDX6 PRKCB
PTPN11 RAB10 RAB15 RAB31 RAB32 RAB33B RAB3A RAB3D RAB40B RAB40C RAB7B RAB8A RAB8B RABL6 RALB RAN RAP1A RAP2A RAP2C RASD1 RASGRF1 RGL1 RHOC RHOG RHOU
RIT1 RRP1B RSU1 SDCBP SPRED1 SRF STAT1 STAT3 SYK TIAM1 TIRAP TRIB3 TXNIP TXNRD2 VAV3

Set: 18381418-Table1
Study: PMID:18381418
Link: http://genesigdb.org/genesigdb/signaturedetail.jsp?signatureId=18381418-Table1
